Organism: Homo sapiens
Source: DisGeNET, all sources
Class: Neoplastic Process

Score below 0.1, mostly text-mined (46):
TP53, EGFR, CDKN2A, KRAS, STMN1, PCNA, LOC110806263, H3P10, CASP3, CASP8, CDK1, CTTN, ERBB2, FGFR3, GSN, MSH6, IFI27, MLH1, MSH2, MSX2, MT2A, PIK3CA, PIK3CB, PIK3CD, PIK3CG,
PSMD9, PTEN, RPE65, SERPINB4, SOX2, SPP1, UVRAG, VEGFA, TP63, ZNRD2, DCTN6, CKAP4, FOXP3, TMED7, BPIFA1, AMOT, TICAM2, MIR214, MIR296, TMED7-TICAM2, H3P23

Disease: Inverted Squamous Cell Papilloma
UMLS: C1881254
